Disease: Hereditary Sensory Autonomic Neuropathy, Type 1
Species: Homo sapiens
Database: DisGeNET, curated associations
UMLS: C0020071
Class: Disease or Syndrome

Associated genes (8):
- SPTLC1 (serine palmitoyltransferase long chain base subunit 1): score 0.80; CTD, GENOMICS_ENGLAND, ORPHANET, UNIPROT; 11 papers
- SPTLC2 (serine palmitoyltransferase long chain base subunit 2): score 0.58; GENOMICS_ENGLAND, ORPHANET; 3 papers
- DNMT1 (DNA methyltransferase 1): score 0.31; CTD; 1 papers
- ATL3 (atlastin GTPase 3): score 0.31; ORPHANET; 1 papers
- ATL1 (atlastin GTPase 1): score 0.31; ORPHANET; 1 papers
- NGF (nerve growth factor): score 0.30; CTD; 0 papers
- NTRK1 (neurotrophic receptor tyrosine kinase 1): score 0.30; CTD; 0 papers
- RETREG1 (reticulophagy regulator 1): score 0.30; CTD; 1 papers
